neuropathy, hereditary motor and sensory, type 6A
Homo sapiens, GenCC gene-disease validity submissions

Identifier: MONDO:0011002

Genes (1):
- MFN2 (mitofusin 2): definitive (autosomal dominant, G2P)
